Organism: Mus musculus
Source: Alliance of Genome Resources disease annotations
Evidence codes: IEA electronic annotation

Associated genes (11):
- H2-D1 (histocompatibility 2, D region locus 1): implicated via orthology, IEA based on HLA-A (Hsa)
- H2-K1 (histocompatibility 2, K1, K region): implicated via orthology, IEA based on HLA-A (Hsa)
- H2-L (histocompatibility 2, D region locus L): implicated via orthology, IEA based on HLA-A (Hsa)
- H2-Q1 (histocompatibility 2, Q region locus 1): implicated via orthology, IEA based on HLA-A (Hsa)
- H2-Q10 (histocompatibility 2, Q region locus 10): implicated via orthology, IEA based on HLA-A (Hsa)
- H2-Q2 (histocompatibility 2, Q region locus 2): implicated via orthology, IEA based on HLA-A (Hsa)
- H2-Q4 (histocompatibility 2, Q region locus 4): implicated via orthology, IEA based on HLA-A (Hsa)
- H2-Q6 (histocompatibility 2, Q region locus 6): implicated via orthology, IEA based on HLA-A (Hsa)
- H2-Q7 (histocompatibility 2, Q region locus 7): implicated via orthology, IEA based on HLA-A (Hsa)
- H2-Q8 (histocompatibility 2, Q region locus 8): implicated via orthology, IEA based on HLA-A (Hsa)
- H2-T23 (histocompatibility 2, T region locus 23): implicated via orthology, IEA based on HLA-A (Hsa)

Further genes annotated to more specific terms (25):
- Ccl12 (C-C motif chemokine ligand 12)
- Ccl2 (C-C motif chemokine ligand 2)
- Chi3l1 (chitinase 3 like 1)
- Crh (corticotropin releasing hormone)
- Crp (C-reactive protein, pentraxin-related)
- Csf2 (colony stimulating factor 2 (granulocyte-macrophage))
- Dll1 (delta like canonical Notch ligand 1)
- Eln (elastin)
- Fcgr2b (Fc receptor, IgG, low affinity IIb)
- Fcgr3 (Fc receptor, IgG, low affinity III)
- Fcgr4 (Fc receptor, IgG, low affinity IV)
- H2-Eb1 (histocompatibility 2, class II antigen E beta)
- H2-Eb2 (histocompatibility 2, class II antigen E beta2)
- Ifng (interferon gamma)
- Il17a (interleukin 17A)
- Il18 (interleukin 18)
- Il21r (interleukin 21 receptor)
- Il4 (interleukin 4)
- Jag1 (jagged 1)
- Mbl2 (mannose-binding lectin (protein C) 2)
- Mfge8 (milk fat globule EGF and factor V/VIII domain containing)
- Mmp2 (matrix metallopeptidase 2)
- Mmp9 (matrix metallopeptidase 9)
- Ptpn22 (protein tyrosine phosphatase, non-receptor type 22 (lymphoid))
- Tlr4 (toll-like receptor 4)

Disease: central nervous system vasculitis
A vasculitis that is characterized by inflammation of blood vessel walls in the brain or spine.
Identifier: DOID:525
Synonyms: central nervous system angiitis; cerebral angiitis; cerebral vasculitis; CNS Vasculitis; granulomatous arteritis; postzoster arteritis
Parent terms: is a autoimmune disease of the nervous system; is a cerebrovascular disease; is a vasculitis
Child terms with annotated genes: temporal arteritis (25)
